# malignant histiocytic disease

Organism: Rattus norvegicus
Source: Alliance of Genome Resources disease annotations
Evidence codes: IEA electronic annotation

Distinctive neoplastic disorders of histiocytes. Included are malignant neoplasms of MACROPHAGES and DENDRITIC CELLS.

Associated genes (1):
- Rcbtb2 (RCC1 and BTB domain containing protein 2): implicated via orthology, IEA based on Rcbtb2 (Mmu)

Identifier: DOID:2570
Synonyms: Malignant Histiocytic Disorder
Parent terms: is a histiocytosis; is a Neoplasms by Histologic Type
